# Alveolar Epithelial Progenitor cell:Lung

Organism: Homo sapiens
Source: Enrichr library CellMarker Augmented 2021
Set type: marker genes of a cell type
Resource: http://biocc.hrbmu.edu.cn/CellMarker/

Genes (95):
ADGRG6, AFAP1L1, AMOTL2, AOX1, ARHGAP29, ARHGEF28, ARSJ, ASPH, AXL, BCAR1, BCAR3, CARD10, CAV1, CAV2, CCND1, CD59, CHST3, CLDN1, COL12A1, CRIM1, CTTN, DDAH1, DOCK1, DSTN, EFEMP1,
EGFR, EHD2, EMP1, EPAS1, EPHA2, EPS8, ERRFI1, FAM114A1, FKBP9, GNG12, GPR39, GPRC5A, HRCT1, HSPG2, IGFBP3, ITGA2, ITGA3, ITGB5, KIAA1217, KRT7, LAMA3, LAMB1, LAMB2, LAMB3, LMNA,
LURAP1L, MET, MYOF, NFIB, NNMT, NPAS2, NR2F2, NTN4, OSMR, P4HA2, PARVA, PLK2, PLOD2, PLS3, PLSCR4, PON2, PPIC, PRSS23, PSORS1C1, PTGR1, PTPN21, PXDC1, RHBDF1, RND3, S100A13,
S100A16, SCARA3, SDC4, SERPINE1, SH3BP4, SH3D19, SNAI2, SNX7, SPATS2L, SRPX2, SYDE1, TANC1, TEAD1, TINAGL1, TJP1, TM4SF1, TNS2, UACA, WWTR1, YAP1
